resistance to chemicals: decreased (dihydrocanadensolide)
Saccharomyces cerevisiae S288C, Saccharomyces Genome Database phenotype annotations

Parent terms: is a resistance to chemicals: decreased

Genes whose perturbation gives this phenotype (8):
- RCE1 (CAAX prenyl protease): null, homozygous diploid, systematic mutation set PMID:24360837
- BUD16 (putative pyridoxal kinase BUD16): null, homozygous diploid, systematic mutation set PMID:24360837
- TUB3 (alpha-tubulin TUB3): null, homozygous diploid, systematic mutation set PMID:24360837
- CIN2 (GTPase-activating protein CIN2): null, homozygous diploid, systematic mutation set PMID:24360837
- YAP1 (DNA-binding transcription factor YAP1): null, homozygous diploid, systematic mutation set PMID:24360837
- PAC2 (Pac2p): null, homozygous diploid, systematic mutation set PMID:24360837
- ERG5 (C-22 sterol desaturase): null, homozygous diploid, systematic mutation set PMID:24360837
- LSM6 (U4/U6-U5 snRNP complex subunit LSM6): null, homozygous diploid, systematic mutation set PMID:24360837
